# nucleotide biosynthetic process

Organism: Drosophila melanogaster
Source: Gene Ontology annotations
Aspect: biological process
Evidence codes: IEA electronic annotation

The chemical reactions and pathways resulting in the formation of nucleotides, any nucleoside that is esterified with (ortho)phosphate or an oligophosphate at any hydroxyl group on the glycose moiety; may be mono-, di- or triphosphate; this definition includes cyclic-nucleotides (nucleoside cyclic phosphates).

Genes annotated directly (3):
- CG2246 (uncharacterized protein): involved in, IEA
- Nmnat (Nicotinamide mononucleotide adenylyltransferase): involved in, IEA
- Prps (Phosphoribosyl pyrophosphate synthetase): involved in, IEA

Further genes annotated to more specific terms (108):
su(r) CG43373 Uck Adk3 rut Adss Rift ATPsynO ACXE Adsl mt:ATPase8 Pfas CG15458 Gyc89Db Dhod Ts Ac13E Adk1 Paics Flad1 AMPdeam CG32301 ATPsynGL CG11089 mt:ATPase6
CG5757 CG18128 SdhD cn ATPsynD Naam Prat nmdyn-D6 Ac3 ATPsyndelta sun SdhAL ATPsynC ATPsynCF6 Gart CG15459 ACXD CG42637 ATPsynbeta nmdyn-D7 Naprt CG32305 blw ATPsynF ACXA
Nadsyn Nadk1a l(2)k01209 CG9541 Gyc32E ATPsynbetaL ATPsynB Ak3 Neb-cGP Prat2 knon dUTPase ACXC Gyc76C ATPsyngamma CG16758 Nadk2 ras SdhBL bur r dnk Ctps ACXB Ak2
CG3216 CG34357 Datp Ac78C Papss CG33958 Ac76E ATPsynE ATPsynepsilonL r-l CG17300 CG10738 Gyc89Da ATPsynG SdhCL awd Adk2 Cmpk ATPsynCF6L CG6951 CG31183 Rfk CG3788 Nadk1b CG13474
CG11811 Gycbeta100B Gyc88E Gycalpha99B Ack Aprt Flad2 CG12016

Identifier: GO:0009165
Synonyms: nucleotide anabolism; nucleotide biosynthesis; nucleotide formation; nucleotide synthesis
Parent terms: is a nucleotide metabolic process; is a nucleoside phosphate biosynthetic process
Child terms with annotated genes: purine nucleotide biosynthetic process (92); pyrimidine nucleotide biosynthetic process (19); cyclic nucleotide biosynthetic process (26); ribonucleotide biosynthetic process (92); 2'-deoxyribonucleotide biosynthetic process (6); pyridine nucleotide biosynthetic process (11); nucleotide salvage (16); flavin adenine dinucleotide biosynthetic process (3)
